GO term: negative regulation of zinc ion transmembrane import
Species: Macaca mulatta
Database: Gene Ontology annotations
Description: Any process that stops, prevents, or reduces the frequency, rate or extent of zinc ion import.
Identifier: GO:0071584
Parent terms: is a regulation of zinc ion transmembrane import; is a negative regulation of zinc ion transmembrane transport
Regulates: negatively regulates zinc ion import across plasma membrane
Aspect: biological process
Evidence codes: IEA electronic annotation

Genes annotated directly (1):
- SLC30A1 (solute carrier family 30 member 1): involved in, IEA
